Organism: Homo sapiens
Source: Harmonizome dataset GO Biological Process Annotations
Set type: biological process
Association: gene-biological process associations from curated gene annotations
Measurement: association by literature curation

Genes (23):
- ADORA1 (adenosine A1 receptor)
- ADRA2A (adrenoceptor alpha 2A)
- ADRA2B (adrenoceptor alpha 2B)
- ADRA2C (adrenoceptor alpha 2C)
- AGTR2 (angiotensin II receptor type 2)
- C5 (complement C5)
- CHGA (chromogranin A)
- CNR1 (cannabinoid receptor 1)
- CRH (corticotropin releasing hormone)
- CRHR1 (corticotropin releasing hormone receptor 1)
- DRD2 (dopamine receptor D2)
- GCK (glucokinase)
- GRM7 (glutamate metabotropic receptor 7)
- HRH3 (histamine receptor H3)
- HTR6 (5-hydroxytryptamine receptor 6)
- IL1RN (interleukin 1 receptor antagonist)
- LEP (leptin)
- NPY5R (neuropeptide Y receptor Y5)
- P2RY1 (purinergic receptor P2Y1)
- P2RY12 (purinergic receptor P2Y12)
- SNCA (synuclein alpha)
- TNF (tumor necrosis factor)
- TRH (thyrotropin releasing hormone)

Set: negative regulation of amine transport
Any process that stops, prevents, or reduces the frequency, rate or extent of the directed movement of amines into, out of or within a cell, or between cells, by means of some agent such as a transporter or pore. (Gene Ontology, GO_0051953)
Link: http://amigo.geneontology.org/amigo/term/GO:0051953
